beta thalassemia
Xenopus laevis, Alliance of Genome Resources disease annotations

A thalassemia characterized by the reduced or absent synthesis of the beta globin chains of hemoglobin.

Identifier: DOID:12241
Synonyms: Beta-thalassemia, lermontov type; beta thalassemias; beta Type Microcytemia; beta Type Microcytemias; beta Type Thalassemia; beta Type Thalassemias
Parent terms: is a thalassemia
Child terms with annotated genes: beta-thalassemia major (2); delta beta-thalassemia (3); X-linked thrombocytopenia with beta-thalassemia (2)
Evidence codes: IEA electronic annotation

Associated genes (24):
- apob.L (apolipoprotein B L homeolog): marker via orthology, IEA based on APOB (Hsa)
- apob.S (apolipoprotein B S homeolog): marker via orthology, IEA based on APOB (Hsa)
- apoe.L (apolipoprotein E L homeolog): marker via orthology, IEA based on APOE (Hsa)
- apoe.S (apolipoprotein E S homeolog): marker via orthology, IEA based on APOE (Hsa)
- bcl11a.L (BCL11A, BAF complex component L homeolog): implicated via orthology, IEA based on BCL11A (Hsa)
- bcl11a.S (BCL11A, BAF complex component S homeolog): implicated via orthology, IEA based on BCL11A (Hsa)
- cfb.L (complement factor B L homeolog): marker via orthology, IEA based on CFB (Hsa)
- cfb.S (complement factor B S homeolog): marker via orthology, IEA based on CFB (Hsa)
- col1a1.L (collagen, type I, alpha 1 L homeolog): implicated via orthology, IEA based on COL1A1 (Hsa)
- col1a1.S (collagen, type I, alpha 1 S homeolog): implicated via orthology, IEA based on COL1A1 (Hsa)
- gata1.L (GATA binding protein 1 L homeolog): implicated via orthology, IEA based on GATA1 (Hsa)
- gata1.S (GATA binding protein 1 S homeolog): implicated via orthology, IEA based on GATA1 (Hsa)
- gh1.L (growth hormone 1 L homeolog): implicated via orthology, IEA based on GH1 (Hsa)
- gh1.S (growth hormone 1 S homeolog): implicated via orthology, IEA based on GH1 (Hsa)
- gsr.L (glutathione reductase L homeolog): marker via orthology, IEA based on GSR (Hsa)
- gstt1.L (glutathione S-transferase theta 1 L homeolog): implicated via orthology, IEA based on GSTT1 (Hsa)
- hamp.L (hepcidin 1 L homeolog): marker via orthology, IEA based on HAMP (Hsa)
- hamp.S (hepcidin 1 S homeolog): marker via orthology, IEA based on HAMP (Hsa)
- hbs1l.L (HBS1 like translational GTPase L homeolog): implicated via orthology, IEA based on HBS1L (Hsa)
- il6.L (interleukin 6 L homeolog): marker via orthology, IEA based on IL6 (Hsa)
- il6.S (interleukin 6 S homeolog): marker via orthology, IEA based on IL6 (Hsa)
- tert.L (telomerase reverse transcriptase L homeolog): marker via orthology, IEA based on TERT (Hsa)
- tnf.L (tumor necrosis factor L homeolog): implicated via orthology, IEA based on TNF (Hsa)
- tnf.S (tumor necrosis factor S homeolog): implicated via orthology, IEA based on TNF (Hsa)

Further genes annotated to more specific terms (5):
hbg1.L hbg2.L hbg2.S ins.L ins.S
